RNA polymerase I core promoter sequence-specific DNA binding
Candida albicans SC5314, Gene Ontology annotations

Binding to a regulatory region composed of the transcription start site and binding sites for transcription factors of the RNA polymerase I transcription machinery. This site is often referred to as the CORE element. In mammalian cells, the CORE element functions in conjunction with the Upstream Control Element (UCE), while in fungi, protozoa, and plants, the CORE element functions without a UCE.

Identifier: GO:0001164
Synonyms: RNA polymerase I CORE element sequence-specific DNA binding
Parent terms: is a core promoter sequence-specific DNA binding; is a RNA polymerase I transcription regulatory region sequence-specific DNA binding
Aspect: molecular function
Evidence codes: IBA biological aspect of ancestor

Genes annotated directly (2):
- CAALFM_C202630WA (uncharacterized protein): enables, IBA
- RRN11 (Rrn11p): enables, IBA
